postsynaptic neurotransmitter receptor endocytosis
Homo sapiens, SynGO

GO term: GO:0098884

Annotated genes (8):
- AP2B1 (adaptor related protein complex 2 subunit beta 1): PMID 24217640 (intacttissue, cultneuron, wffluo, rnai); PMID 17289840 (intacttissue, cultneuron, nonneuron, wffluo, patchclamp, ip, overexpression, antagonist)
- AP2M1 (adaptor related protein complex 2 subunit mu 1): PMID 24217640 (intacttissue, cultneuron, wffluo, rnai); PMID 17289840 (intacttissue, cultneuron, nonneuron, wffluo, patchclamp, ip, overexpression, antagonist)
- AP2S1 (adaptor related protein complex 2 subunit sigma 1): PMID 17289840 (intacttissue, cultneuron, nonneuron, wffluo, patchclamp, ip, overexpression, antagonist)
- CALY (calcyon neuron specific vesicular protein): PMID 19120439 (cultneuron, confocal, patchclamp, wb, knockout)
- EPS15 (epidermal growth factor receptor pathway substrate 15): PMID 25023288 (cultneuron, nonneuron, confocal, wb, ip, rnai, overexpression, antibody)
- MYO6 (myosin VI): PMID 15657400 (intacttissue, cultneuron, wffluo, ip, knockout, antibody)
- RAB5A (RAB5A, member RAS oncogene family): PMID 15629704 (intacttissue, confocal, patchclamp, field, overexpression)
- SH3GLB2 (SH3 domain containing GRB2 like, endophilin B2): PMID 26776730 (cultneuron, wffluo, wb, rnai, antibody)
